Relations of Homo sapiens NBPF11 in curated interaction databases, through Pathway Commons

NBPF11 interacts with CBY1 (BioGRID) [PMID 20096688]; NEK4 (IntAct/BioGRID) [PMID 25798074]; UBC (BioGRID) [PMID 23314748].